GO term: ion channel inhibitor activity
Species: Arabidopsis thaliana
Database: Gene Ontology annotations
Description: Binds to and stops, prevents, or reduces the activity of an ion channel.
Identifier: GO:0008200
Parent terms: is a channel inhibitor activity; is a ion channel regulator activity
Child terms with annotated genes: calcium channel inhibitor activity (1); sodium channel inhibitor activity (6)
Aspect: molecular function
Evidence codes: IEA electronic annotation

Genes annotated directly: enables, IEA (6):
- AT2G43530 (scorpion toxin-like knottin superfamily protein)
- TI2 (trypsin inhibitor protein 2)
- TI1 (trypsin inhibitor protein 1)
- AT2G43550 (scorpion toxin-like knottin superfamily protein)
- AT1G47540 (Scorpion toxin-like knottin superfamily protein)
- AT2G43535 (Scorpion toxin-like knottin superfamily protein)

Further genes annotated to more specific terms (1):
MIZ1
